# programmed cell death

Organism: Caenorhabditis elegans
Source: Gene Ontology annotations
Aspect: biological process
Evidence codes: IEA electronic annotation; IGI genetic interaction; IMP mutant phenotype

A process which begins when a cell receives an internal or external signal and activates a series of biochemical events (signaling pathway). The process ends with the death of the cell.

Genes annotated directly (29):
- cul-3 (Cullin family profile domain-containing protein;Cullin neddylation domain-containing protein;Cullin-3): involved in, IEA
- atg-18 (Autophagy-related protein 18): involved in, IGI with deg-1 PMID:17901876; IGI with mec-4 PMID:17901876
- unc-51 (Serine/threonine-protein kinase unc-51): involved in, IGI with mec-4 PMID:17327275
- crt-1 (Calreticulin): involved in, IGI with mec-4 PMID:11580896
- nob-1 (Homeobox protein nob-1): involved in, IGI with lin-44, gsk-3 PMID:27472063; IMP PMID:27472063
- ced-2 (Cell death abnormality protein 2;SH3 domain-containing protein): involved in, IMP PMID:10707082
- eor-1 (C2H2-type domain-containing protein;Zinc finger protein): involved in, IGI with wrm-1, lin-44 PMID:27472063; IMP PMID:27472063
- ash-2 (B30.2/SPRY domain-containing protein;Set1/Ash2 histone methyltransferase complex subunit ash-2): involved in, IMP PMID:27472063
- swd-2.2 (WD_REPEATS_REGION domain-containing protein): involved in, IMP PMID:27472063
- lgg-1 (Protein lgg-1): involved in, IGI with mec-4 PMID:17327275
- ced-7 (ABC transporter ced-7;ABC transporter domain-containing protein): involved in, IMP PMID:9635425
- mcd-1 (Modifier of cell death): involved in, IGI with ced-3 PMID:17237514; IMP PMID:17237514
- hsf-1 (Heat shock transcription factor hsf-1): involved in, IGI with nob-1, egl-20, bar-1 PMID:27472063
- dpl-1 (Transcription factor dpl-1): involved in, IGI with ced-3 PMID:17237514; IMP PMID:17237514
- bec-1 (Beclin homolog): involved in, IGI with deg-1 PMID:17327275; IGI with mec-4 PMID:17327275
- pis-1 (PAX-interacting protein 1): involved in, IMP PMID:27472063
- vha-10 (putative V-type proton ATPase subunit G): involved in, IMP PMID:16005300
- wdr-5.1 (WD repeat-containing protein wdr-5.1): involved in, IMP PMID:27472063
- ced-3 (Cell death protein 3 subunit p17): involved in, IMP PMID:17237514
- ced-6 (Cell death protein 6): involved in, IMP PMID:9635426
- dyn-1 (Dynamin): involved in, IEA
- utx-1 (JmjC domain-containing protein): involved in, IMP PMID:27472063
- itr-1 (Inositol 1,4,5-trisphosphate receptor itr-1): involved in, IGI with mec-4 PMID:11580896
- nhr-67 (Nuclear hormone receptor family member nhr-67): involved in, IMP PMID:27472063
- set-16 (PHD-type domain-containing protein): involved in, IMP PMID:27472063
- rbbp-5 (Retinoblastoma-binding protein homolog 5): involved in, IMP PMID:27472063
- ced-1 (Cell death abnormality protein 1): involved in, IMP PMID:6857247
- pmk-1 (Mitogen-activated protein kinase pmk-1): involved in, IMP PMID:12526744
- ced-8 (Cell death abnormality protein 8): involved in, IMP PMID:10882128; IMP PMID:1936965; IMP PMID:9927601

Further genes annotated to more specific terms (102):
dap-3, akt-1, cbp-1, ham-1, rpn-3, let-70, crn-7, dpy-23, asp-16, cps-6, asp-6, asp-9, bar-1, hsp-60, asp-2, asp-7, crn-3, asp-15, mig-5, mig-14, miro-1, dcr-1, prmt-5, Y39B6A.34, asp-5,
ape-1, crn-6, wah-1, asp-8, dap-1, ced-12, sav-1, msh-2, tbx-2, asp-13, snx-1, crn-1, ndx-4, klf-1, unc-116, cep-1, crn-5, asp-18, ces-2, asp-12, uri-1, tank-1, rpn-11, drp-1, snx-6,
Y77E11A.12, unc-57, ced-11, nuc-1, ced-13, Y66D12A.21, unc-11, Y53F4B.1, rbx-1, siah-1, hrg-7, unc-26, snt-1, cdl-1, crn-2, lin-44, cyn-13, F20D6.11, scrm-1, sir-2.1, clp-1, vha-2, asp-19, asp-4, ttr-52,
egl-20, fis-2, egl-38, asp-1, ced-9, asp-3, ubq-1, rme-1, dct-1, gen-1, ced-4, asp-14, pax-2, rpn-8, asp-17, unc-104, dpff-1, lin-29, rad-51, egl-1, brc-1, cnt-1, mrt-2, cdk-5, F54B8.4,
lst-4, crn-4

Identifier: GO:0012501
Parent terms: is a cell death
Child terms with annotated genes: apoptotic process (85); programmed cell death involved in cell development (15); programmed necrotic cell death (15); mitochondrial outer membrane permeabilization involved in programmed cell death (1)
